GO term: growing cell tip
Species: Candida dubliniensis CD36
Database: Gene Ontology annotations
Description: The region at either end of the longest axis of a cylindrical or elongated cell, where polarized growth occurs.
Identifier: GO:0035838
Synonyms: growing cell end
Parent terms: is a site of polarized growth; is a cell tip
Child terms with annotated genes: old growing cell tip (5); new growing cell tip (6); cell cortex of growing cell tip (10)
Aspect: cellular component
Evidence codes: IEA electronic annotation

Genes annotated directly: located in, IEA (7):
- CBK1 (serine/threonine protein kinase)
- CD36_32810 (uncharacterized protein)
- CMD1 (calmodulin)
- NCE102 (Nce102p)
- RGA2 (Rga2p)
- RHO1 (Rho family GTPase)
- SRV2 (adenylate cyclase-binding protein)

Further genes annotated to more specific terms (13):
- PHR2 (1,3-beta-glucanosyltransferase)
- CAS4 (Cas4p)
- SEC8 (exocyst subunit)
- GLC7 (type 1 serine/threonine-protein phosphatase catalytic subunit)
- GSC1 (1,3-beta-glucan synthase)
- MYO2 (myosin 2)
- CDC24 (Rho family guanine nucleotide exchange factor)
- CDC42 (Rho family GTPase)
- SLA2 (Sla2p)
- RHO2 (Rho family GTPase)
- KIN2 (serine/threonine protein kinase)
- CD36_60210 (ubiquitin-conjugating protein)
- SEC6 (SNARE-binding exocyst subunit)
